# cytoplasmic vesicles present in increased numbers

Organism: Schizosaccharomyces pombe
Source: PomBase single-locus phenotype annotations

A physical cellular phenotype observed in the vegetative growth phase of the life cycle in which cells contain more cytoplasmic membrane-bounded vesicles than normal.

Genes whose perturbation gives this phenotype (1):
- vps45 (vacuolar sorting protein Vps45): vps45delta (deletion, microscopy) PMID:17287531

Identifier: FYPO:0003416
Synonyms: additional cytoplasmic vesicles present during vegetative growth; cytoplasmic vesicles present in greater numbers; cytoplasmic vesicles present in increased numbers during vegetative growth; extra cytoplasmic vesicles during vegetative growth
Parent terms: is a abnormal subcellular component during vegetative growth
